# lncBCAS1-4_1 (cytochrome P450 family 24 subfamily A member 1)

Organism: Homo sapiens
Source: LncTarD

Positively regulated targets (1):
- ZEB1 (zinc finger E-box binding homeobox 1): Ovarian cancer, transcriptional regulation, epithelial to mesenchymal transition(+); PMID 34422647
